# PSMA1

Organism: Homo sapiens
Source: Harmonizome dataset Pathway Commons Protein-Protein Interactions
Set type: interacting protein
Association: protein-protein associations from low-throughput or high-throughput protein-protein interaction data
Measurement: association by data aggregation

proteasome (prosome, macropain) subunit, alpha type, 1. The proteasome is a multicatalytic proteinase complex with a highly ordered ring-shaped 20S core structure. The core structure is composed of 4 rings of 28 non-identical subunits; 2 rings are composed of 7 alpha subunits and 2 rings are composed of 7 beta subunits. Proteasomes are distributed throughout eukaryotic cells at a high concentration and cleave peptides in an ATP/ubiquitin-dependent process in a non-lysosomal pathway. An essential function of a modified proteasome, the immunoproteasome, is the processing of class I MHC peptides. This gene encodes a member of the peptidase T1A family, that is a 20S core alpha subunit. Alternative splicing results in multiple transcript variants encoding distinct isoforms.[provided by RefSeq, Jan 2009] (NCBI Entrez Gene Database, 5682)

Genes (1015):
RAB10, RPS27A, PPIL1, NUCLEOLIN, TAF1, EIF3E, H2BC13, HBA2, EP400, PABPC1, MYBBP1A, NAPA, HNRNPD, DROSHA, SQOR, FUS, IGHG1, RAF1, ANKAR, KPNA2, RPLP0, IST1, HNRNPC, HIRIP3, CCT6A,
PPM1G, RANBP2, CCNA2, SQSTM1, DHX15, HSPA8, DDX5, HNRNPL, POMP, TTC27, MEMO1, UTP18, UBAP2L, HIP1R, TTLL12, PRMT5, SDCBP, AKR7A2, PTGES2, PABPC4, IGF2R, SUFU, USP14, UBE2D1, TUBGCP3,
EIF3I, ITSN2, DHX16, PPP2R5A, LYPLA2, CCNA1, RPS3A, EPS15L1, DIMT1, MYL6, RPL32, RAN, ERCC3, XRCC5, MBNL1, ONECUT1, DDX17, CRKL, MSH3, FLNC, TARDBP, ACP1, CTSH, SPTLC1, HRNR,
SEC24C, PSME4, CSTPP1, RPL15, CAB39, FBXO2, PSME3, PPP6C, GNAI1, RPP30, MCRS1, CDC23, EEF1A1, MIF, PLOD3, NUDC, CCNH, RAD23A, ANAPC10, HSPH1, DYNLL1, LDHA, CSNK1A1, ERCC4, INO80D,
CLIC1, CRISPLD2, ACTC1, MYO18A, AP3M1, SLC5A3, ANKRD17, HLA-C, RPL13A, DDAH1, PMVK, RFC3, DNAJB11, HP1BP3, ARL1, HDAC1, ITGA4, DDX18, UBE3A, RUVBL1, MAD2L1, MCC, CLTA, ACTR6, FBXO6,
COPG1, TRIM28, EIF4G2, AKAP8L, RAB35, IARS1, FUBP1, UBR2, PPIA, DNAJC7, NUP155, ATP5F1A, TARS1, PSMA3, INO80, PRDX6, RSL1D1, VAMP8, HUWE1, XPO1, EIF3K, IDH3B, SUN1, UBA52, SLIRP,
SCAP, PRICKLE1, SLX4IP, FAR1, PSMB8, CALCOCO2, RCN2, DSG1, WDR77, PPT1, MAP4, LYPLA1, FLNA, ZCCHC8, RPL18A, CCAR1, SHOC2, ATG5, GUK1, PTPN23, BPNT1, DPM1, POLD1, POLE, GDI1,
ANAPC7, UBC, LARS1, TFPT, ACTR2, MACROH2A1, PTPN11, PSMB10, NQO1, CUL4B, TBC1D15, TUBB2A, CLTC, ALB, ANGPT2, SLC25A11, KRT84, MTHFD1, MAG, MYH11, TWF2, LOX, GTF2I, ESD, RPL30,
CCNE2, EPRS1, FKBP8, PTGES3, POLR2B, RANBP1, HNRNPU, HIP1, STAT5B, SMC2, PSMD11, RPL22, YWHAB, LMAN1, SNRPF, RAD54B, CBL, HASPIN, CORO1C, RPL10, GNAI3, PSMD8, SMARCC1, HADHB, PSMC2,
DDX6, CCN1, SNRPD2, FUBP3, IMMT, PELO, PSMA7, KRT16, TUBGCP2, DECR1, KHSRP, ASPH, RPL31, PTBP1, KRT4, DNAJB6, FLG2, TOP1, CANX, RPL17, SPTBN1, UBE3B, MCM7, RPS14, AKAP8,
DBN1, MYO1C, CCT7, TUFM, GANAB, EDC4, SFPQ, DNAJA1, TOP2A, HNRNPK, SMURF2, ANP32B, ANAPC5, TRAP1, DHX30, RPL10A, MRPS23, NACA, QDPR, PGK1, GSK3B, DNAJA2, HIGD1A, PEA15, YARS1,
HSD17B14, RBM14, ZRANB2, CSE1L, HNRNPR, ARHGEF2, CIRBP, PPP3R1, PRMT1, SYNCRIP, NSUN2, H4C6, PSMD4, ATG3, UCK2, TUBA4B, U2AF2, YTHDF2, SGPL1, NTPCR, AURKA, CAPZB, GEMIN6, RCC2, CEPT1,
NDUFS3, GLI3, ELAVL1, GRB2, PPP2CA, UBR4, PRKCSH, RPS27, DCD, NUP214, GOLGA7, LPCAT2, GP1BB, IKBKE, H1-10, HNRNPA1, KRT19, PPP2R1A, GART, MUS81, BUB3, PFN1, OAT, PPP1CB, AP2A1,
EIF4E, PDCD6IP, AFDN, ERC2, HDAC2, SNRPD3, HNRNPM, PSMB4, HEATR1, VASP, TMPO, SFMBT1, INO80E, MAP1B, TUBB, EIF3C, PSMD14, PPP2R1B, TRRAP, EIF4A3, CAPNS1, PPP2R5C, ADAMTSL4, SLC2A1, IQCB1,
NUP188, NUP93, LRPPRC, HADHA, SRM, GDI2, SART3, SSR4, SEC31A, CCNE1, PSMB6, ARPC3, PPID, GALK1, FOXK1, SRI, RPL6, ACTR5, COPG2, ARF4, TNKS2, CKMT1A, STIP1, HMGB2, SLC25A3,
CHTF18, RPS3, UPF1, RPS13, MARS1, ATAD3A, TRAF6, DNAJA3, STRAP, HBG1, RPS26, TAGLN2, CHMP4B, HBG2, CAPZA1, KPNA4, PHB1, PDCD6, XRCC6, RPS21, ANXA2, IDH3G, ARCN1, TNKS, RNF146,
ITGA5, PSMB7, KRT6A, TYMS, ACOT8, GABARAPL2, MACF1, ABCD3, TRMT1L, FYCO1, RPL35, CALM1, PRPF3, FKBP10, DSP, PON2, AARS1, CCT4, EIF3L, PCP4L1, ACSM3, SMARCA4, CUL5, P4HB, CKM,
SERPINH1, EPB41, RPL3, PHGDH, RBM3, MRPL16, RPS19, HNRNPDL, PPP2R5E, RPS18, DTD1, BUB1B, RPL26, SNRPD1, KRT8, PSMD9, GTF3C3, APOE, MRPS34, PLK1, RACK1, PDHA1, CHMP2A, RPL18, EFTUD2,
PRPF6, RFC2, SRSF1, RPS5, NEFM, FUT8, GMPS, PPP2R5B, IPO5, RFC4, PRDX1, PRRC2C, COPA, PSMD10, SRSF6, GLRX3, TRIM23, RPS23, DYNC1H1, HNRNPF, DDX20, YWHAZ, COIL, E2F1, SPATA24,
EPS15, GSTM1, GSTP1, ERCC1, SEC23A, CBX3, GAPDH, EIF4A1, DDX52, PAAF1, FLOT1, PFKL, RARS1, QARS, FBL, CKAP4, TPR, RCC1, EEF1G, XRN1, IDH3A, SDHB, SDHA, RUVBL2, REL,
LARP1, SAR1B, DSC3, SYK, ECH1, EME1, UBQLN1, SLC25A5, ATP5F1C, ATP5ME, HACL2, PSMD6, PSMC4, KRT9, QKI, NUP133, MAPK1, AP2S1, SMN2, CCDC85B, H1-4, CEP290, KRT15, ATP5MF, IGF2BP2,
THBS1, CAPRIN1, NUMB, HLA-A, PRKN, RAVER1, EEF2, PEBP1, EIF4G1, OAZ3, IPO9, TCP1, FH, RNH1, CNBP, IQGAP3, PPP2R5D, WDR36, SLC25A1, HSPA2, CCT5, SNCA, PSMB5, CDIPT, STOM,
DAZAP1, HNRNPA0, CUL3, RPS4X, ESYT1, ENO3, PARP1, PRDX2, MTREX, SKP1, PSMB1, VDAC1, PSMC3, FANCD2, GEMIN2, KIDINS220, RPP38, NDUFS1, VAMP2, ABCE1, MRPS22, PIN1, EIF3D, PAK2, HSPD1,
SLC25A13, RBM4, LDHAL6A, PAICS, ANAPC1, AXIN1, MPG, ATP5F1B, MOGS, NEDD8, BCR, HLA-B, SF1, NFKBIA, NUDT3, MSH6, FKBP4, SARS1, EIF4H, PSMD13, APC, NDUFA8, YY1, GTF3C2, PPP2CB,
SNRNP200, VCL, MCM5, LGALS1, NUP210, FERMT3, RPS9, CUL1, EIF4ENIF1, DIAPH1, PSMA2, MTUS2, CALU, YBX1, RAP1B, CCT8, PSMC5, SNX3, ATP1A1, SRP9, LDOC1, ANAPC4, KCTD17, IPO13, RBMX,
PSMA6, MAPRE3, TCERG1, PSMB2, MRFAP1L1, TUBB3, PDCD10, GSTK1, PSMD12, GTF2B, EMD, APRT, RPL23A, IQGAP1, EIF2S1, RAB14, PNP, HELLS, PAGR1, STMN1, IRS4, TFE3, TXN, S100A8, VTA1,
NFRKB, TUBA4A, G3BP1, NFKB1, TNPO1, GTF3C4, GPC4, ITCH, C1QBP, PSMD7, HSPE1, ERLEC1, UBE2V1, NDUFA5, ELOC, CALR, IGF2BP1, ACTB, EXOC4, MACROD1, OAZ1, PGD, SKP2, UBE2K, SNRNP70,
MDN1, RAC2, CTSD, LRRC59, SLIT2, ASS1, OAZ2, ACTL6A, SMCHD1, RNGTT, SH3BP4, TRIM21, FSBP, RPL7A, FSCN1, ANKHD1, NAA38, LDB1, PPP1CA, VIM, ITM2B, HSPA9, SEL1L, GEMIN4, COASY,
ALDH18A1, TOMM34, PAFAH1B3, NOP53, APP, HMGA1, GABARAP, SUGT1, TXNL1, HECW1, ERLIN1, NAA15, CSNK2B, EBNA1BP2, POLR2A, HNRNPH3, VDAC2, PCBP1, TUBB8, ETFA, STON2, CNOT1, SEC61A1, ACTN1, MAPKAP1,
NOTCH3, VCP, GTF3C1, UQCRC2, GCDH, EEF1D, RPS11, PCMT1, RPL12, HNRNPH1, VAPA, TTC9C, PTPN14, PSMC1, LONP1, UBQLN2, ACTR8, DRC4, INO80B, CYCS, SEPTIN7, TUBB4B, MCM4, ATP6V1G2, ILF2,
INPPL1, H3-4, ZNF281, ZYX, CNTNAP2, HSD17B10, HNRNPA2B1, SDF2L1, TIMM17B, ELOB, PAFAH1B1, SRSF2, FARSB, MSH2, KLHL12, MRPL19, RPS2, FBXW8, SUMO2, MYO9A, PGAM1, OXCT1, MATR3, HSPA5, ETF1,
PSMA4, SUCLG1, PGAM5, MYH9, UBE2M, HNRNPAB, TUBB6, MAX, CDC27, SSRP1, MYO9B, PYCR1, IRAK1, CDC16, RPL13, PSMB9, PES1, ARF5, XPOT, EIF3A, NOP56, DDX42, PSMB3, SDF2, TUBA1A,
S100A7, DNMT1, TUBB1, CPSF7, AMER1, GRB10, SCRIB, ANAPC2, UBE2E1, DARS1, NUP153, TIAL1, HSPA6, DNM2, DNM1, PCM1, CKS1B, CD2AP, SEC16A, LMNB1, NDUFS2, VCAM1, IPO4, ALDH1B1, ALDOA,
DDX21, KRT3, RAB3C, SH3BGRL, RBX1, UBE2C, RRBP1, HSPB1, RPN2, TNIK, ACTR3, CPLX1, RPL21, DPYSL2, KIF2C, SRP14, RPL23, HSPA1B, CDC20, ATXN2L, YWHAQ, INO80C, RAC1, PPA1, ELP1,
MSR1, RPN1, BYSL, RPL38, P4HA1, DRG1, CACYBP, PSMA5, TUBA1C, GCN1, UBB, ACAT1, TUBG1, CKB, PFKP, MCM6, VARS1, CDK2, UCHL1, LTN1, KPNB1, ATP2A2, U2SURP, PI4KA, SYN2,
UBE3C, ITGA11, MAPRE1, PSME2, MCM2, EXOC1, RPS6, TPI1, PLEC, SUMO1, SLX1B, HBE1, FBXW7, HSP90AA1, RFC5, PSMD2, PSMD3, MRTO4, SRSF9, CHD4, DLEU1, DDX3X, ATG4B, TSC22D4, PSMA8,
PSMD1, TUBA1B, RPL11, SMARCA5, CFL1, CHCHD3, HSP90AB1, AASS, CDK1, AIMP2, BTRC, ZNF121, PPP1CC, PPIL3, TFAM, NDUFA2, EEF1B2, DDX1, MYO5C, RPS20, RPSA, SLX4, PICALM, ABCB7, EPN1,
HNRNPA3, VPS35, FTSJ1, CAD, BLVRB, NAP1L1, RPL4, NMI, ADRM1, UBL5, ARL2, RPL7, RPL19, NEK9, STXBP1, HK2, SH3BGRL2, ACTN4, PHB2, FZR1, HNF4A, CALB1, PHF5A, ANAPC11, PFDN2,
SMC4, YES1, RELA, SND1, PRPF8, RPS28, NOS2, PPIH, ALYREF, PUM1, RPS24, SLC25A12, DDOST, PCBP2, UCHL5, LRRC47, PSMC6, IQGAP2, FLNB, KRT2, RAB1A, CCT2, GNB1L, PIK3R2, LMNA,
CDC26, AK2, ANXA1, FASN, RPA1, SF3B3, NECAB2, HBZ, RPS15A, ACO2, PTMA, CCT3, YWHAE, LSM3, PSME1, NUDT21, MRPL43, PSMD5, UBE2NL, PCP4, MMS19, PPCDC, EIF5A, PRKDC, RPS7,
CAPN1, RPL5, DDX39B, S100A4, MDH1, SVOPL, BOLA2, RAP2B, IPO7, NONO, PPP4R2, XPO5, COX4I1, AP2M1, MYC

Link: http://www.ncbi.nlm.nih.gov/gene/5682
